Organism: Homo sapiens
Source: Rat Genome Database disease ontology annotations
Evidence codes: IAGP association of genotype and phenotype

Genes annotated directly (1):
- C1QC (complement C1q C chain): IAGP from OMIM; IAGP from ClinVar PMID:24157463; IAGP from ClinVar PMID:28492532

Disease: C1q Deficiency 3
A C1q deficiency caused by homozygous mutation in the C1QC gene on chromosome 1p36.
Identifier: DOID:9007652
Synonyms: C1QC-RELATED CONDITION; C1QD3
Parent terms: is a C1q Deficiency
